# ELF2 (E74 like ETS transcription factor 2)

Organism: Homo sapiens
Source: ChEA3 tissue library, heart
Content: genes co-expressed with the factor in samples of this tissue

Co-expressed genes (300):
MTPAP, ARMC8, MLH3, GPALPP1, KBTBD2, ICE2, ZNF776, FAM135A, VPS54, CAPN7, KMT5B, EMSY, CENPC, ZFYVE16, ZFX, CRNKL1, MAPK8, SSBP2, MRPL42, BMPR1A, CDKAL1, SPATA7, GPBP1, ZNF527, KIAA1143,
YIPF6, PDS5B, RAPGEF2, ZNF644, ALG9, MAP3K2, STK3, DZIP3, ZNF507, LMBR1, CEP350, ZKSCAN3, MKLN1, CCNT2, JMJD1C, ATF7IP, AGO3, DYRK1A, MARCHF6, ZNF426, MPDZ, TUT4, MED17, ULK2, SCYL3,
SWT1, GPATCH2, ARFGEF1, ATL2, ZNF606, CEP43, UBN2, SP4, RP11-213G2.3, TMEM106B, ATAD2B, ESCO1, MAP2K4, SENP7, NIPBL, KLF12, PIBF1, SLK, RSBN1, MSL2, TADA2A, PHC3, SENP5, BDP1, BTBD7,
FBXO34, SPG11, ITCH, SCAF8, OTULIN, EPC2, NR2C2, IREB2, PJA2, GCFC2, ZBTB44, ZNF33A, ZNF548, ZNF12, LZIC, WDR20, SUDS3, PPP4R3A, KCTD3, SETX, ZNF431, BKGD, RAPGEF6, RNF168, SCAF11,
ZCCHC4, PWWP2A, STAG1, CEP57, ANGEL2, RUFY3, TCEANC2, USP8, FMR1, ZBTB8A, MPHOSPH9, MTMR9, ZNF451, HECTD1, MORC3, CACUL1, SNX13, LIN54, FOXJ3, ABI2, PIK3CA, RBM26, MYO9A, SMAD5, AGO4,
TRPM7, ZNF480, SPIN1, RRP15, SETDB2, ZNF254, RAB33B, SYDE2, SETD2, TFDP2, SEC24B, ZMYM5, RBAK, UFL1, DENND4C, SF3B1, PIK3R4, TMED8, C9orf72, NBAS, PTBP2, ICE1, INTS2, ZNF250, PCM1,
ZNF445, NEK1, NAA35, PURB, ZNF207, ZNF615, PBX1, UBXN7, SPATA6, ZDHHC15, DNAJC18, IFT88, PEX13, ACTR8, SEPSECS, N4BP1, HACE1, ZDHHC17, LARP1B, TPP2, PKN2, KMT2E, SRFBP1, TOP2B, ZNF430,
ZBTB10, LATS1, TNRC6B, KLHL15, ATE1, ATF2, LRRC57, ZNF429, LTN1, CSRNP3, NUFIP2, FNIP1, KRIT1, ZFR, AASDH, SMC5, RNF19A, GDAP2, LPP, TRMT10B, PIK3C3, GUF1, RLF, LCLAT1, CRYZL1,
SOS1, ZNF518B, TRIM23, RP11-437B10.1, MDM4, AEBP2, ZNF329, SMU1, APC, DOP1A, VEZT, CEP95, KANSL1, CNOT6L, ZNF791, RANBP2, ALG13, RP11-382A20.3, ERCC6L2, LIFR, TRPC1, ZNF226, TASOR, NPHP3, ZFP14,
ZNF562, RICTOR, RBM33, VPS8, XIAP, ANKRD17, ZNF17, GK5, TBC1D5, NCBP1, ARHGAP5, NAA16, GIGYF2, LRCH1, AGFG1, ASXL2, RTTN, SIKE1, ITSN2, ALS2, RSPH3, LNPK, NHLRC3, LNPEP, WDFY3,
ZBTB34, ING3, AGTPBP1, CEP192, N4BP2L2, VEZF1, UBE4A, GALC, RBM27, POLR2D, LNX2, ZNF595, VIRMA, SON, VPS35, MBD5, TBCCD1, ZNF138, ARL14EP, APPL1, FBXO21, PALS1, LRRC28, TMEM33, AKAP5,
ZSCAN30, USP25, MLLT10, UBR1, ZNF721, CLHC1, MYNN, HDIP1, RBSN, ZNF510, ICA1L, PTAR1, ZNF91, CAMSAP2, TNKS, ZNF594, WDR35, MEF2A, CNOT4, KRABD5, CLK4, ZNF704, SMAD2, BLTP1, AHCTF1
